# mRNA cleavage stimulating factor complex

Organism: Caenorhabditis elegans
Source: Gene Ontology annotations
Aspect: cellular component
Evidence codes: IBA biological aspect of ancestor; IEA electronic annotation

A protein complex required for mRNA cleavage but not for poly(A) addition.

Genes annotated directly (2):
- cpf-1 (Cleavage stimulation factor 50 kDa subunit): part of, IEA; IBA
- suf-1 (Suppressor of forked domain-containing protein): part of, IBA; IEA

Identifier: GO:0005848
Parent terms: is a mRNA cleavage factor complex
